Organism: Saccharomyces cerevisiae S288C
Source: Alliance of Genome Resources disease annotations
Evidence codes: IEA electronic annotation

Associated genes (1):
- BNA2 (dioxygenase BNA2): marker via orthology, IEA based on IDO1 (Hsa)

Disease: chlamydia
A commensal bacterial infectious disease that is caused by Chlamydia trachomatis.
Identifier: DOID:11263
Synonyms: Chlamydia Infection; chlamydia infections; chlamydial disease; chlamydial Infection; chlamydia trachomatis infectious disease
Parent terms: is a commensal bacterial infectious disease; is a Bacterial Sexually Transmitted Diseases; is a Chlamydiaceae Infections
